Gene set: nuclear-transcribed mrna catabolic process, deadenylation-dependent decay
Species: Homo sapiens
Database: Harmonizome dataset GO Biological Process Annotations
Description: A major pathway of degradation of nuclear-transcribed mRNAs that proceeds through a series of ordered steps that includes poly(A) tail shortening and that can regulate mRNA stability. (Gene Ontology, GO_0000288)
Link: http://amigo.geneontology.org/amigo/term/GO:0000288
Set type: biological process
Association: gene-biological process associations from curated gene annotations
Measurement: association by literature curation

Genes (53):
- CNOT1 (CCR4-NOT transcription complex subunit 1)
- CNOT10 (CCR4-NOT transcription complex subunit 10)
- CNOT11 (CCR4-NOT transcription complex subunit 11)
- CNOT12 (CCR4-NOT transcription complex subunit 12)
- CNOT2 (CCR4-NOT transcription complex subunit 2)
- CNOT3 (CCR4-NOT transcription complex subunit 3)
- CNOT4 (CCR4-NOT transcription complex subunit 4)
- CNOT6 (CCR4-NOT transcription complex subunit 6)
- CNOT6L (CCR4-NOT transcription complex subunit 6 like)
- CNOT7 (CCR4-NOT transcription complex subunit 7)
- CNOT8 (CCR4-NOT transcription complex subunit 8)
- CNOT9 (CCR4-NOT transcription complex subunit 9)
- DCP1A (decapping mRNA 1A)
- DCP1B (decapping mRNA 1B)
- DCP2 (decapping mRNA 2)
- DCPS (decapping enzyme, scavenger)
- DDX6 (DEAD-box helicase 6)
- DIS3 (DIS3 exosome endoribonuclease and 3'-5' exoribonuclease)
- EDC3 (enhancer of mRNA decapping 3)
- EDC4 (enhancer of mRNA decapping 4)
- EIF4A1 (eukaryotic translation initiation factor 4A1)
- EIF4A2 (eukaryotic translation initiation factor 4A2)
- EIF4A3 (eukaryotic translation initiation factor 4A3)
- EIF4B (eukaryotic translation initiation factor 4B)
- EIF4E (eukaryotic translation initiation factor 4E)
- EIF4G1 (eukaryotic translation initiation factor 4 gamma 1)
- EXOSC1 (exosome component 1)
- EXOSC2 (exosome component 2)
- EXOSC3 (exosome component 3)
- EXOSC4 (exosome component 4)
- EXOSC5 (exosome component 5)
- EXOSC6 (exosome component 6)
- EXOSC7 (exosome component 7)
- EXOSC8 (exosome component 8)
- EXOSC9 (exosome component 9)
- LSM1 (LSM1 homolog, mRNA degradation associated)
- LSM2 (LSM2 homolog, U6 small nuclear RNA and mRNA degradation associated)
- LSM3 (LSM3 homolog, U6 small nuclear RNA and mRNA degradation associated)
- LSM4 (LSM4 homolog, U6 small nuclear RNA and mRNA degradation associated)
- LSM5 (LSM5 homolog, U6 small nuclear RNA and mRNA degradation associated)
- LSM6 (LSM6 homolog, U6 small nuclear RNA and mRNA degradation associated)
- LSM7 (LSM7 homolog, U6 small nuclear RNA and mRNA degradation associated)
- PABPC1 (poly(A) binding protein cytoplasmic 1)
- PAIP1 (poly(A) binding protein interacting protein 1)
- PAN2 (poly(A) specific ribonuclease subunit PAN2)
- PAN3 (poly(A) specific ribonuclease subunit PAN3)
- PARN (poly(A)-specific ribonuclease)
- PATL1 (PAT1 homolog 1, processing body mRNA decay factor)
- POLR2D (RNA polymerase II subunit D)
- XRN1 (5'-3' exoribonuclease 1)
- ZFP36 (ZFP36 zinc finger CCCH-type)
- ZFP36L1 (ZFP36 like 1 zinc finger CCCH-type)
- ZFP36L2 (ZFP36 like 2 zinc finger CCCH-type)
